PMC3853418-1756-8935-6-34-S3.pdf-29-MEF2A MEF2A
Homo sapiens, Enrichr library Rummagene transcription factors

Study: PMC3853418
Set type: gene sets mined from supplementary tables of open-access papers
Resource: https://rummagene.com/

Genes (43):
CALM1, S100A11, WARS1, SYCE2, MTX3, IMPA2, SELENOW, H3C13, NLN, VAV3, KCTD15, DMAC2L, MAP7D2, SEZ6L2, SLC44A4, NR2C2AP, PARPBP, DHX33, SF3B3, SLC44A1, FTSJ3, TPM4, CIB1, H3C2, GINS4,
PLP2, GBA1, H3C15, H3C14, DST, FAF2, DHDDS, SYT7, S100A16, PPIL3, ZNF786, TSPYL5, RXRA, CCM2, CCPG1, PSMB10, HNRNPA2B1, CBR3
